GO term: oligosaccharyl transferase activity
Species: Candida parapsilosis CDC317
Database: Gene Ontology annotations
Description: Catalysis of the transfer of a oligosaccharyl group to an acceptor molecule, typically another carbohydrate or a lipid.
Identifier: GO:0004576
Synonyms: oligosaccharide transferase activity
Parent terms: is a hexosyltransferase activity
Child terms with annotated genes: dolichyl-diphosphooligosaccharide-protein glycotransferase activity (1)
Aspect: molecular function
Evidence codes: IEA electronic annotation

Genes annotated directly (1):
- STT3 (dolichyl-diphosphooligosaccharide--protein glycosyltransferase subunit): enables, IEA
